Kinase: NEK4 (NIMA related kinase 4)
Species: Homo sapiens
Database: PTMsigDB
Category: kinase substrate sites from in vitro kinase-to-phosphosite screens

Substrates and sites (86):
- ACTB (actin beta): T203; T229
- ALDOA (aldolase, fructose-bisphosphate A): T119
- ALYREF (Aly/REF export factor): S94; T104
- ANXA5 (annexin A5): S116; T111
- ARHGDIA (Rho GDP dissociation inhibitor alpha): S148
- BAG2 (BAG cochaperone 2): S31
- BCLAF1 (BCL2 associated transcription factor 1): S203
- C1QBP (complement C1q binding protein): S213
- CAPRIN1 (cell cycle associated protein 1): T306
- CAPZB (capping actin protein of muscle Z-line subunit beta): S245
- CAT (catalase): S517; T511
- CCT2 (chaperonin containing TCP1 subunit 2): S143
- CPSF6 (cleavage and polyadenylation specific factor 6): T331
- CSDE1 (cold shock domain containing E1): T761
- CTTN (cortactin): T68
- DFFA (DNA fragmentation factor subunit alpha): S305
- DNAJC9 (DnaJ heat shock protein family (Hsp40) member C9): S215
- DUT (deoxyuridine triphosphatase): S248; T239
- EEF1B2 (eukaryotic translation elongation factor 1 beta 2): S174
- EIF1 (eukaryotic translation initiation factor 1): T43
- EIF2S3 (eukaryotic translation initiation factor 2 subunit gamma): T41
- EIF3G (eukaryotic translation initiation factor 3 subunit G): T190
- EIF4B (eukaryotic translation initiation factor 4B): T205
- EIF5 (eukaryotic translation initiation factor 5): T227
- ENO1 (enolase 1): T100
- ERO1A (endoplasmic reticulum oxidoreductase 1 alpha): S145
- GAPDH (glyceraldehyde-3-phosphate dehydrogenase): S151; T153
- H1-2 (H1.2 linker histone, cluster member): S2; T4
- HNRNPU (heterogeneous nuclear ribonucleoprotein U): S780; T535; T563
- HSP90AB1 (heat shock protein 90 alpha family class B member 1): T637
- HSPB1 (heat shock protein family B (small) member 1): T180
- INF2 (inverted formin 2): T1206
- LDHB (lactate dehydrogenase B): S44
- LSM14B (LSM family member 14B): S349
- MYH10 (myosin heavy chain 10): T1320
- MYH9 (myosin heavy chain 9): S1916; S1290; T1313; T1151; T1155
- MYL6 (myosin light chain 6): T22
- NACA (nascent polypeptide associated complex subunit alpha): S191
- NAP1L1 (nucleosome assembly protein 1 like 1): T64
- NAP1L4 (nucleosome assembly protein 1 like 4): S53; T58
- NEK4 (NIMA related kinase 4): S461; S639; S641; S484; S661; S662
- NOP58 (NOP58 ribonucleoprotein): S434
- NUCLEOLIN (nucleolin multifunctional protein): T464
- OGA (O-GlcNAcase): S848
- P4HB (prolyl 4-hydroxylase subunit beta): S427
- PA2G4 (proliferation-associated 2G4): T386
- PABPC4 (poly(A) binding protein cytoplasmic 4): S319
- PDIA6 (protein disulfide isomerase family A member 6): S227
- PDLIM5 (PDZ and LIM domain 5): T80
- PEX19 (peroxisomal biogenesis factor 19): S109; S111
- PKM (pyruvate kinase M1/2): T454
- PPA1 (inorganic pyrophosphatase 1): T245; T246
- PRDX1 (peroxiredoxin 1): S126
- PRRC2C (proline rich coiled-coil 2C): S893
- PSMD4 (proteasome 26S subunit ubiquitin receptor, non-ATPase 4): T264
- PYM1 (PYM1 exon junction complex associated factor): T121
- Q16637-4: S31; T37
- RPL11 (ribosomal protein L11): T43; T46
- RPL13 (ribosomal protein L13): S109
- RPL17 (ribosomal protein L17): S111
- RPL19 (ribosomal protein L19): S13
- RPL28 (ribosomal protein L28): T89
- RPL29 (ribosomal protein L29): T151
- RPL35 (ribosomal protein L35): T59; T64
- RPS17 (ribosomal protein S17): T102
- RPS2 (ribosomal protein S2): T230
- RPS20 (ribosomal protein S20): T6
- RPS28 (ribosomal protein S28): S4; T21; T38
- RPS3 (ribosomal protein S3): S104
- RPS8 (ribosomal protein S8): S159
- RUVBL2 (RuvB like AAA ATPase 2): T5; T7
- S100A6 (S100 calcium binding protein A6): S46; T43
- SART1 (spliceosome associated factor 1, recruiter of U4/U6.U5 tri-snRNP): T430
- SLK (STE20 like kinase): T1202
- SNRPA1 (small nuclear ribonucleoprotein polypeptide A'): S226
- SPAG9 (sperm associated antigen 9): T404
- SRRM2 (serine/arginine repetitive matrix 2): T1043
- THRAP3 (thyroid hormone receptor associated protein 3): T230
- TIMM13 (translocase of inner mitochondrial membrane 13): S7
- TPI1 (triosephosphate isomerase 1): T173; T176
- TPM3 (tropomyosin 3): T6
- TPM4 (tropomyosin 4): T237; T241
- TUBB4B (tubulin beta 4B class IVb): T55
- TUFM (Tu translation elongation factor, mitochondrial): T433
- UBA1 (ubiquitin like modifier activating enzyme 1): T642
- YBX3 (Y-box binding protein 3): T158
